microRNA set: GO0014002 astrocyte development
Species: Homo sapiens
Database: miEAA, miRWalk GO mature

microRNAs (49):
- hsa-let-7a-5p
- hsa-let-7b
- hsa-let-7b-5p
- hsa-let-7f-5p
- hsa-miR-103a-3p
- hsa-miR-107
- hsa-miR-124-3p
- hsa-miR-125b-5p
- hsa-miR-129-5p
- hsa-miR-1301-3p
- hsa-miR-1303
- hsa-miR-137-3p
- hsa-miR-138-5p
- hsa-miR-155-5p
- hsa-miR-16-5p
- hsa-miR-17-3p
- hsa-miR-17-5p
- hsa-miR-185-5p
- hsa-miR-191-5p
- hsa-miR-193b-3p
- hsa-miR-195-5p
- hsa-miR-196b-5p
- hsa-miR-203a-3p
- hsa-miR-21-5p
- hsa-miR-211-5p
- hsa-miR-218-5p
- hsa-miR-22-3p
- hsa-miR-221-3p
- hsa-miR-26a-5p
- hsa-miR-26b-5p
- hsa-miR-29a-3p
- hsa-miR-29b-3p
- hsa-miR-29c-3p
- hsa-miR-30a-3p
- hsa-miR-30a-5p
- hsa-miR-30c-5p
- hsa-miR-335-5p
- hsa-miR-34a-5p
- hsa-miR-34b-3p
- hsa-miR-34b-5p
- hsa-miR-3605-3p
- hsa-miR-424-5p
- hsa-miR-449a
- hsa-miR-449b-5p
- hsa-miR-484
- hsa-miR-504-5p
- hsa-miR-615-3p
- hsa-miR-760
- hsa-miR-9-5p
